# Sirt6

Organism: Mus musculus
Source: miEAA, miRTarBase mature

microRNAs (2):
- mmu-miR-1192
- mmu-miR-495-3p
